Organism: Mus musculus
Source: singleCellBase
Tissue: Cochlea

Markers, PMID 32938973 (5):
Cd53, Cx3cr1, Fcgr4, Lyz2, Ms4a7

Cell type: Immune cells, Cochlea
Papers: The immune response after noise damage in the cochlea is characterized by a heterogeneous mix of adaptive and innate immune cells
